Organism: Mus musculus
Source: Enrichr library Tabula Muris
Set type: marker genes of a cell type
Resource: https://tabula-muris.ds.czbiohub.org/

Genes (80):
Acaa2, Acox1, Adk, Ahcy, Ahsg, Alb, Aldh1a1, Aldh1l1, Aldob, Ambp, Angptl3, Apoa1, Apoa2, Apoc1, Apoc2, Apoc3, Apoc4, Apoh, Apom, Arg1, Ass1, Tat, Azgp1, Bhmt, C8g,
Cat, Cbs, Cdo1, Chchd10, Crot, Scp2, Cyp2e1, Dbi, Ddt, Ephx2, Fabp1, Fah, Fbp1, Fga, Fgb, Fgg, Gc, Gcdh, Gnmt, Gpx1, Gsta3, Gstm1, Haao, Hamp, Hgd,
Hmgcs2, Hp, Hpd, Hpx, Igf1, Inmt, Kng1, Mat1a, Mbl2, Mgst1, Ndrg2, Nudt7, Orm1, Otc, Pah, Pck1, Phyh, Rbp4, Rarres2, Reep6, Rgn, Sephs2, Serpinc1, Slc25a47, Tdo2,
Tmt1b, Tst, Ttc36, Ttr, Uroc1

Gene list: Hepatocyte Liver CL:0000182
